Organism: Gallus gallus
Source: miEAA, miRBase Seed family mature

microRNAs (1):
gga-miR-1724

microRNA set: GCUGAGC
